Huntington Disease
Homo sapiens, DisGeNET, all sources

UMLS: C0020179
Class: Disease or Syndrome

Score 0.3 or more (21):
- HTT (huntingtin)
- CNR1 (cannabinoid receptor 1)
- OGG1 (8-oxoguanine DNA glycosylase)
- GDNF (glial cell derived neurotrophic factor)
- SLC2A3 (solute carrier family 2 member 3)
- SLC29A1 (solute carrier family 29 member 1 (Augustine blood group))
- FAAH (fatty acid amide hydrolase)
- MAOA (monoamine oxidase A)
- AIFM1 (apoptosis inducing factor mitochondria associated 1)
- RCAN1 (regulator of calcineurin 1)
- CNTF (ciliary neurotrophic factor)
- GAP43 (growth associated protein 43)
- MAOB (monoamine oxidase B)
- NFE2L2 (NFE2 like bZIP transcription factor 2)
- RELN (reelin)
- PPARGC1A (PPARG coactivator 1 alpha)
- GAL (galanin and GMAP prepropeptide)
- IP6K2 (inositol hexakisphosphate kinase 2)
- DIABLO (diablo IAP-binding mitochondrial protein)
- PPP1R1B (protein phosphatase 1 regulatory inhibitor subunit 1B)
- NRSN1 (neurensin 1)

Score 0.1 to 0.3 (55):
- CREB1 (cAMP responsive element binding protein 1)
- ZDHHC17 (zDHHC palmitoyltransferase 17)
- LEP (leptin)
- NPY (neuropeptide Y)
- ITPR1 (inositol 1,4,5-trisphosphate receptor type 1)
- MMP9 (matrix metallopeptidase 9)
- PPARD (peroxisome proliferator activated receptor delta)
- BCL2 (BCL2 apoptosis regulator)
- CNR2 (cannabinoid receptor 2)
- ZDHHC13 (zDHHC palmitoyltransferase 13)
- DRD1 (dopamine receptor D1)
- ABAT (4-aminobutyrate aminotransferase)
- BAX (BCL2 associated X, apoptosis regulator)
- CAT (catalase)
- DUSP1 (dual specificity phosphatase 1)
- E2F1 (E2F transcription factor 1)
- GSR (glutathione-disulfide reductase)
- MBP (myelin basic protein)
- MT-ND3 (mitochondrially encoded NADH dehydrogenase 3)
- NOS3 (nitric oxide synthase 3)
- PTGS2 (prostaglandin-endoperoxide synthase 2)
- QPRT (quinolinate phosphoribosyltransferase)
- HAAO (3-hydroxyanthranilate 3,4-dioxygenase)
- ADD1 (adducin 1)
- FAN1 (FANCD2 and FANCI associated nuclease 1)
- RNF4 (ring finger protein 4)
- ALB (albumin)
- APOE (apolipoprotein E)
- AR (androgen receptor)
- BDNF (brain derived neurotrophic factor)
- CASP6 (caspase 6)
- EPO (erythropoietin)
- GABPA (GA binding protein transcription factor subunit alpha)
- GRK4 (G protein-coupled receptor kinase 4)
- GRIN2B (glutamate ionotropic receptor NMDA type subunit 2B)
- IGF1 (insulin like growth factor 1)
- IL6 (interleukin 6)
- ATXN3 (ataxin 3)
- REST (RE1 silencing transcription factor)
- RGS12 (regulator of G protein signaling 12)
- ATXN1 (ataxin 1)
- SH3BP2 (SH3 domain binding protein 2)
- SNCA (synuclein alpha)
- SOD1 (superoxide dismutase 1)
- TBP (TATA-box binding protein)
- TGM2 (transglutaminase 2)
- TP53 (tumor protein p53)
- HAP1 (huntingtin associated protein 1)
- SIGMAR1 (sigma receptor chaperone 1)
- PDE10A (phosphodiesterase 10A)
- SIRT1 (sirtuin 1)
- JPH3 (junctophilin 3)
- ADGB (androglobin)
- MSANTD1 (Myb/SANT DNA binding domain containing 1)
- HTT-AS (HTT antisense RNA)

Score below 0.1, mostly text-mined (901):
CRP, DRD2, CREBBP, FXN, GFAP, GRIK2, SLC6A4, DNM1L, CTNNB1, ACE, GAPDH, HSF1, TNF, SIRT2, ATM, CDK5, CSF2, EIF4E, HSPA4, IGFALS, MAPT, NEFL, PENK, MAPK1, PTH,
OPN1LW, SLC1A2, ZNF141, DNAJB6, SMUG1, PAG1, PCBP4, C9orf72, CALB1, CASP3, GRM5, HCRT, HIP1, IL1B, IL10, LAMC2, NTRK2, PPARG, TAC1, FGF23, KMO, HDAC4, SETDB1, SOST, IFNL3,
NEAT1, ACTB, ADORA2A, AKT1, CRMP1, GRIN2A, H2AX, HSP90AA1, IL12B, MSH2, MSH3, PON1, PTX3, ATXN2, TLR4, UBB, UTRN, VEGFA, F8A1, DENR, SQSTM1, HDAC9, ATF6, SIRT3, DAPK2,
HAMP, PPP1R2C, F8A2, F8A3, LINC01672, AGER, ANGPT1, APP, BRCA1, CACNA1A, CASP1, CHI3L1, CKB, DLG4, ELK1, EPHB2, FAP, FOXO1, FOXO3, FUS, GCG, GPT, HDAC1, CXCL8, IL12A,
IDO1, KRT7, LY6E, MLH1, NRF1, PDE4A, ABCB1, PIK3CA, PIK3CB, PIK3CD, PIK3CG, PRL, PROS1, PSMC6, ATXN7, CCL2, CCL5, SRSF6, SLC18A2, SST, STAT3, TAL1, PPP1R11, TGM1, TM7SF2,
UBE3A, UCHL1, VCP, VRK2, CDKL1, HDAC3, NPEPPS, HIPK3, OPTN, TSHZ1, TCERG1, NT5C2, RCOR1, KCNH4, TARDBP, CDK20, HYPK, SCLY, ACBD3, BCL11B, PTPN5, MTDH, KCNH8, NUP43, BDNF-AS,
H3P30, ACP3, ADA, ADCYAP1, ADRA1A, ADRA2B, AGT, AHSG, ALOX5, ALPP, APAF1, APEX1, APRT, KLK3, BRS3, TSPO, CALB2, CASP2, CASP8, CBS, CD28, CP, CCN2, CUX1, CX3CR1,
DECR1, ATN1, EDNRA, EGF, EGR1, EPHA3, FCGR3A, FCGR3B, FEN1, FGF9, FGFR3, AFF2, NR5A1, MSTN, GLO1, GPR42, GSK3B, GTF2H1, HMOX1, HP, HSPD1, HTR1A, IAPP, IFNA2, IFNG,
ITPR3, LGALS3, LRP2, MAP2, MAP3K5, MFAP1, MGP, MMP2, MRC1, MTHFR, NCAM1, NF2, NGF, NGFR, NPY2R, NTF4, TNFRSF11B, P4HB, SERPINE1, REG3A, PIN1, PLAG1, PRKAA1, PRKAA2, PRKAB1,
PRKCA, MAPK11, EIF2AK2, PRNP, PVALB, MOK, REN, RGS2, RXRA, S100A12, SHBG, SLC1A1, SLC2A1, SOD2, SSTR4, TFRC, TGFB1, TIMP1, TIMP2, TNNI3, TRPC5, TTR, TWIST1, TYMS, UBC,
VDR, VWF, ZBTB16, FAM193A, BECN1, RAB11A, ASAP2, SPHK1, SELENBP1, KALRN, LPAR2, GPR52, KL, ADIPOQ, MFN2, TOMM40, ATG7, KHDRBS1, CXCR6, CYP46A1, MRPS30, PAPOLA, TPPP, PDAP1, TUSC2,
MCF2L, RASD2, NUP62, PHGDH, FOXP1, AGO2, SGSM3, PYCARD, PSAT1, UBQLN1, KCNIP3, ASAP1, FIS1, DCTN4, TREM2, CCHCR1, IFT57, MTPAP, MEG3, ATF7IP, ACKR3, KIDINS220, HACE1, STIM2, NGB,
ACE2, METRN, UBXN11, GRIN3A, SLCO6A1, RLS1, USP12, GSTK1, ENHO, MIR10B, MIR132, MIR155, MIR34A, IFNL4, NAT2, ABCA1, ASIC1, ACHE, ACO1, ACO2, ACVR2B, ACVRL1, ADAM10, ADCYAP1R1, ADM,
ADORA2B, PARP1, ABCD1, ALPI, ANGPT2, ANK1, ANXA3, XIAP, AQP9, STS, ATF4, ATHS, ATP2A2, ALDH7A1, ATRX, B2M, BAG1, BCHE, BCL2L1, TNFRSF17, BGLAP, BNIP3, C3, C5, C5AR1,
CAD, CALD1, CAMK2A, CAST, CAV1, CD14, CD34, CD40, CD47, CDK9, CDKN1A, CDKN1B, CDKN2A, CDX2, CETP, CHAT, CHRM1, CLCN1, CNTN1, COL4A2, COL11A2, COMT, KLF6, ATF2, CRH,
CRK, CRYAB, CS, MAPK14, CSE1L, CSF1R, CSH1, CSH2, CTAA1, CTNND1, CYBB, CYP3A4, DAB2, DAXX, DBH, DCT, DDIT3, DHCR24, DHFR, DLG1, DLG3, DMD, DNAH6, DNASE1, DPP6,
DPYSL2, DRD3, DRD5, DTX1, DUSP2, E2F2, EMP1, ERCC6, ERN1, EZH1, F11, F13A1, F13B, FABP4, PTK2B, FBN1, FGF2, FGF13, FGFR2, FLNA, FMR1, MTOR, FSHMD1A, XRCC6, GABRA2,
GAD2, GATA4, GC, GH1, GIP, GJA1, GLP1R, GPR3, GPX4, GPX7, GRN, GRIK5, GRIN1, GRINA, GRM2, CXCL3, GYS1, GZMB, HCLS1, HDAC2, HIF1A, UBE2K, HLA-C, HLA-DPB1, HMGB1,
HNF4A, HPCA, HRES1, DNAJB2, DNAJA1, HSPA8, DNAJB1, TNC, IDH1, IDUA, IFNA1, IFNA13, IKBKB, IL1A, IL2RB, IL4, IL4R, IL7, IL9, IL13, IL17A, IL18, ITGA2B, JAG2, KCNA1,
KCNA5, KCNA6, KDR, KPNA1, LBP, LBR, LCN2, LIMK1, LMNA, LNPEP, LPA, LPL, LTB, SMAD3, MBL2, MC1R, MCL1, MECP2, MAP3K1, KITLG, MLF1, FOXO4, MMP14, MNAT1, CD200,
MSN, MSX1, MT1A, MT1B, MT1E, MT1F, MT1G, MT1H, MT1JP, MT1M, MT1L, MT1X, MT-CYB, MTNR1A, MTR, MTRR, MUTYH, PPP1R12A, NAIP, NDUFA1, NEFH, NEK1, NEUROD1, NFATC4, NNAT,
NOS1, NOS2, PNP, NPC1, NPM1, NPPA, NPY5R, SLC11A2, NRGN, NT5E, NTF3, OPA1, P2RX7, PAEP, PAM, PRKN, PC, PCBP1, PCM1, PCNA, PCP4, PDE1B, PDK3, PEX7, PF4,
PGD, SERPINB6, PITX3, PLCG1, PMS2, POU5F1, PPT1, PKIB, PKN2, MAPK8, MAPK10, MAP2K1, MAP2K2, MAP2K6, PSEN1, PSG5, PTBP1, PTMA, PTMAP4, PTPN13, RAC1, RAF1, RAN, RANBP2, RARB,
RENBP, RET, RLN2, RNASE4, ROCK1, ROS1, RPS6KA1, RPS6KB1, RPS19, RRAS, SORT1, SCN4A, CCL4, CXCL12, SELENOP, MAP2K4, SGCA, SGK1, SH3GL3, SKIL, SKP1, SLC1A3, SLC1A6, SLC2A4, SLC6A3,
SLC9A1, SLC9A5, SLC12A1, SLC12A2, SLCO2A1, SLPI, SUMO3, SUMO2, SNAP25, SNCB, SNCG, SORL1, SOX2, SOX4, SP1, SPN, SPP1, SPTBN2, SRI, STAT5A, STAT5B, STATH, SUPT4H1, SYN1, TAF4,
TARBP2, TCF3, TFAM, TGM3, TH, NKX2-1, CLDN5, TNFRSF1B, TRAF6, TRP-AGG2-6, TRPC1, TRPC4, TXNRD1, SUMO1, UCP1, UCP2, KDM6A, VCL, VIP, VIPR2, XBP1, XPC, RAB7A, ST8SIA4, AIMP2,
COIL, MIA, KDM5C, KDM5D, BAP1, FZD4, ULK1, CUL1, DGKE, BLZF1, PIAS1, KHSRP, PSMG1, HSD17B6, AOC3, PDE5A, IRS2, RIPK2, TNFRSF6B, LIN7A, CDK5R1, APLN, IER3, SGPL1, BCL10,
BTRC, SOCS3, HACD1, KLF4, NREP, TRIP10, CD163, GRAP2, HAND1, GSTO1, HOMER1, GDF15, BAG3, MACROH2A1, CCL4L2, BCAR1, GABBR2, CLOCK, LZTS3, KEAP1, WASHC5, SV2B, SV2A, HDAC6, NR1H3,
PDIA6, PSME3, DNAJA2, APC2, SEMA3A, TUBB4B, CPQ, SPON2, PRMT5, CAP1, CIB1, UBD, SPTLC1, ARFGEF2, CCT2, SORBS1, AHSA1, CERS1, CPLX2, CCL27, IMMT, WWP1, WDR5, PSIP1, CHEK2,
PNKP, MGLL, ATF5, NLRP1, MLXIP, RPH3A, SBNO2, SV2C, TBC1D9, ACSBG1, RRS1, PHLPP1, CRTC1, DICER1, ABCB10, BRD4, LPAR3, ARFIP2, IL17RA, QPCT, CHRDL2, RNF19A, SOSTDC1, NGDN, ATRNL1,
POLDIP2, FGF21, AKAP8L, MLH3, SIGLEC7, NSG1, NAAA, IL37, DISC1, PDLIM3, HPGDS, HTRA2, SLCO1B3, GIT1, FLVCR1, SETD2, DROSHA, MYLIP, UBQLN2, PACSIN1, SLC40A1, CHCHD2, AADAT, HSPA14, UBR5,
NCKIPSD, SIRT6, NUB1, GHRL, HDL3, S1PR5, IMMTP1, DDIT4, UGT1A1, TMEM106B, TMED9, AHI1, TUG1, ATG16L1, MAP1S, SBNO1, ATAD3A, NAT10, FBXW7, GPRC5D, PRPF40A, CMTR2, HDAC8, GPRC5C, ZNF395,
SPHK2, UBQLN4, SLC12A9, S100A14, SLC12A5, SORCS2, CFAP97, GBA2, HES4, CTDSP1, LGR6, PAPPA2, SLC39A8, LIN7B, ZMAT3, MTHFSD, RTL10, EHMT1, PANK2, ASRGL1, TET1, UBXN6, SLC25A28, MAGT1, EVA1A,
CYSTM1, DNAJC14, DCLK3, FOXP2, OPN4, NLRP3, CARD16, MRGPRX3, MRGPRX4, GSTO2, OSR1, CD200R1, PPARGC1B, GPR151, CFAP54, IL34, HJV, PDIK1L, ERFE, ZDHHC15, OXER1, PTCRA, SCAMP5, MARCHF8, GPRC6A,
STH, IPMK, GPX6, MRGPRX1, OR10A4, GOLGA8G, RAB7B, MCIDAS, NPSR1, CCL4L1, CIMT, MIR106A, MIR122, MIR128-1, MIR146A, MIR150, MIR200A, MIR200C, MIR21, MIR214, MIR22, MIR222, MIR26B, MIR27A, MIR302A,
MIR34B, VN1R17P, GPR166P, MIR196B, MIR146B, MIR486-1, POU5F1P3, MT1IP, POU5F1P4, MIR421, MIR549A, MIR615, CASC8, PSS, ZGLP1, MIR942, TIMM23, MIR1247, ECT, TUNAR, TMX2-CTNND1, MIR4488, GDNF-AS1, LOC102724560, LINC02605,
H3P10
